receptor tyrosine kinase binding
Rattus norvegicus, Gene Ontology annotations

Binding to a receptor that possesses protein tyrosine kinase activity.

Identifier: GO:0030971
Parent terms: is a signaling receptor binding; is a protein tyrosine kinase binding
Child terms with annotated genes: transmembrane receptor protein tyrosine kinase adaptor activity (15)
Aspect: molecular function
Evidence codes: IBA biological aspect of ancestor; IDA direct assay; IEA electronic annotation; IPI physical interaction; ISO sequence orthology; ISS sequence or structural similarity; TAS traceable author statement

Genes annotated directly (27):
- Ptprf (protein tyrosine phosphatase, receptor type, F): enables, IPI with Met PMID:16415345
- Nrtn (neurturin): enables, IEA
- Lrp4 (LDL receptor related protein 4): enables, IPI with UniProtKB:Q61006 PMID:18957220; ISS; IEA; ISO
- Ptpn11 (protein tyrosine phosphatase, non-receptor type 11): enables, IPI with Ret PMID:15115663; IBA; ISO
- Artn (artemin): enables, IEA
- Gdnf (glial cell derived neurotrophic factor): enables, IPI with UniProtKB:P07949 PMID:10545102; IEA
- Rasgrf1 (RAS protein-specific guanine nucleotide-releasing factor 1): enables, IPI with Ntrk1 PMID:10691301
- Rasa1 (RAS p21 protein activator 1): enables, IPI with Ptk2b PMID:10708762
- Angpt1 (angiopoietin 1): enables, IBA; ISO
- Cd2 (Cd2 molecule): enables, IPI with Lck PMID:18178839
- Nrg1 (neuregulin 1): enables, IDA PMID:22659029
- Pik3r1 (phosphoinositide-3-kinase regulatory subunit 1): enables, IPI with Axl PMID:18292389
- Tob1 (transducer of ErbB-2.1): enables, ISS; ISO
- Ntrk2 (neurotrophic receptor tyrosine kinase 2): enables, IPI with Tiam1 PMID:16801538
- Alkal2 (ALK and LTK ligand 2): enables, IEA; IBA; ISO
- Gas6 (growth arrest specific 6): enables, TAS PMID:16285961; IEA; ISO
- Anxa5 (annexin A5): enables, IPI with Kdr PMID:10329451
- Alkal1 (ALK and LTK ligand 1): enables, IEA; IBA; ISO
- Mst1 (macrophage stimulating 1): enables, IBA; ISO
- Shc1 (SHC adaptor protein 1): enables, IPI with Ntrk2 PMID:9582017; IBA; ISO
- Nr3c1 (nuclear receptor subfamily 3, group C, member 1): enables, IPI with Flt3 PMID:18261979
- Pick1 (protein interacting with PRKCA 1): enables, TAS PMID:15774468
- Pspn (persephin): enables, IEA
- Ywhag (tyrosine 3-monooxygenase/tryptophan 5-monooxygenase activation protein, gamma): enables, IPI with Musk PMID:15604144
- Rack1 (receptor for activated C kinase 1): enables, ISS; ISO
- Eif3a (eukaryotic translation initiation factor 3, subunit A): enables, IPI with Ntrk1 PMID:10691301
- Tiam1 (TIAM Rac1 associated GEF 1): enables, IPI with Ntrk2 PMID:16801538; ISO

Genes annotated directly: enables, ISO (21):
- Arhgef16 (Rho guanine nucleotide exchange factor 16)
- Cadm4 (cell adhesion molecule 4)
- Dgkq (diacylglycerol kinase, theta)
- Dnaja3 (DnaJ heat shock protein family (Hsp40) member A3)
- Dusp3 (dual specificity phosphatase 3)
- Erbb2 (erb-b2 receptor tyrosine kinase 2)
- Fiz1 (FLT3-interacting zinc finger 1)
- Flt3lg (Fms related receptor tyrosine kinase 3 ligand)
- Fnta (farnesyltransferase, CAAX box, subunit alpha)
- Gfral (GDNF family receptor alpha like)
- Grb14 (growth factor receptor bound protein 14)
- Hyal2 (hyaluronidase 2)
- Myoc (myocilin)
- Pik3r2 (phosphoinositide-3-kinase regulatory subunit 2)
- Pitpnm1 (phosphatidylinositol transfer protein, membrane-associated 1)
- Plcg1 (phospholipase C, gamma 1)
- Ptpn2 (protein tyrosine phosphatase, non-receptor type 2)
- Socs5 (suppressor of cytokine signaling 5)
- Stap1 (signal transducing adaptor family member 1)
- Tp53 (tumor protein p53)
- Zpr1 (ZPR1 zinc finger)

Genes annotated directly: enables, IEA; ISO (12):
- Itgax (integrin subunit alpha X)
- Pcna (proliferating cell nuclear antigen)
- Dock4 (dedicator of cytokinesis 4)
- Pitpnm2 (phosphatidylinositol transfer protein, membrane-associated 2)
- Rnf41 (ring finger protein 41)
- Ptpn1 (protein tyrosine phosphatase, non-receptor type 1)
- Elmo2 (engulfment and cell motility 2)
- Acp4 (acid phosphatase 4)
- Ptpn14 (protein tyrosine phosphatase, non-receptor type 14)
- Map3k7 (mitogen activated protein kinase kinase kinase 7)
- Dazap2 (DAZ associated protein 2)
- Pitpnm3 (PITPNM family member 3)

Genes annotated directly: enables, IBA (8):
Shc2 Cbl Nck2 Shc3 Crkl Cblb Cblc Crk

Genes annotated directly: enables, IBA; IEA; ISO (5):
Angpt2, Angpt4, Cpne3, Nck1, Shc4

Further genes annotated to more specific terms (13):
Dok2 Frs2 Frs3 Gab2 Grb2 Irs1 Irs2 Irs3 Irs4 Pag1 Sh2b1 Sh2b2 Tradd
